Organism: Homo sapiens
Source: Enrichr library Orphanet Augmented 2021
Set type: genes associated with a disease
Resource: http://www.orphadata.org/

Genes (101):
AFF4 AKAP11 AKAP9 ANKIB1 ANKRD17 APC ARHGAP21 ASH1L ATG2B ATRX BAZ2B BIRC6 BLTP1 BMPR2 BRAF BRD10 BRWD1 CEP170 CEP350 CHD6 CHD9 CLASP1 CLASP2 CLCN3 DICER1
DMXL1 DOP1A DYNC1H1 EPS15 FBXO11 FRYL GIGYF2 GOLGB1 GPATCH2L HACE1 HEATR5B HECTD1 HECTD4 HERC1 KIAA0232 KIDINS220 KIF1B KMT2C MACF1 MIB1 MKLN1 MON2 MYCBP2 MYO9A NBAS
NR2C2 PAFAH1B1 PCM1 PIKFYVE PJA2 PLEKHM3 PREPL RAB11FIP2 RABGAP1 RALGAPA1 RAPGEF2 RC3H2 REV3L RUFY2 RUFY3 SECISBP2L SENP6 SERINC1 SHPRH SNX13 SPAG9 TAOK1 TBCK TMOD2 TNKS
TOGARAM1 TP53BP1 TRIP12 TTBK2 TTC3 TULP4 UBN2 UBR1 UBR3 USP33 USP34 USP47 VPS13C VPS13D VPS41 VPS8 WDR47 WDR7 XPR1 ZDHHC17 ZFYVE16 ZMYM2 ZMYM4 ZNF292 ZNF638
ZYG11B

Set: Spastic paraplegia-intellectual disability-nystagmus-obesity syndrome ORPHA:521390
